Organism: Danio rerio
Source: Alliance of Genome Resources disease annotations
Evidence codes: IEA electronic annotation

Associated genes (12):
- cyp11a1.2 (cytochrome P450 family 11 subfamily A member 1, tandem duplicate 2): marker via orthology, IEA based on Cyp11a1 (Rno)
- cyp11a1.1 (cytochrome P450 family 11 subfamily A member 1, tandem duplicate 1): marker via orthology, IEA based on Cyp11a1 (Rno)
- prop1 (PROP paired-like homeobox 1): implicated via orthology, IEA based on PROP1 (Hsa)
- edn1 (endothelin 1): marker via orthology, IEA based on Edn1 (Rno)
- prkg1a (protein kinase cGMP-dependent 1a): marker via orthology, IEA based on Prkg1 (Rno)
- lepa (leptin a): implicated via orthology, IEA based on Lep (Rno)
- kiss1rb (KISS1 receptor b): implicated via orthology, IEA based on KISS1R (Hsa)
- kiss1ra (KISS1 receptor a): implicated via orthology, IEA based on KISS1R (Hsa)
- hsd3b2 (hydroxy-delta-5-steroid dehydrogenase, 3 beta- and steroid delta-isomerase 2): marker via orthology, IEA based on Hsd3b1 (Rno)
- star (steroidogenic acute regulatory protein): marker via orthology, IEA based on Star (Rno)
- tp53 (tumor protein p53): implicated via orthology, IEA based on Tp53 (Rno)
- il6 (interleukin 6 (interferon, beta 2)): marker via orthology, IEA based on IL6 (Hsa)

Further genes annotated to more specific terms (99):
- rab18a (RAB18A, member RAS oncogene family)
- rab18b (RAB18B, member RAS oncogene family)
- anos1a (anosmin 1a)
- lmna (lamin A)
- atrx (ATRX chromatin remodeler)
- cbx2 (chromobox 2)
- nr5a1a (nuclear receptor subfamily 5, group A, member 1a)
- fgf17 (fibroblast growth factor 17)
- gnrhr2 (gonadotropin releasing hormone receptor 2)
- spidr (scaffold protein involved in DNA repair)
- hs6st1a (heparan sulfate 6-O-sulfotransferase 1a)
- fancl (FA complementation group L)
- pnpla7b (patatin-like phospholipase domain containing 7b)
- twnk (twinkle mtDNA helicase)
- dcaf17 (ddb1 and cul4 associated factor 17)
- prok2 (prokineticin 2)
- pnpla6 (patatin-like phospholipase domain containing 6)
- kiss1 (KiSS-1 metastasis suppressor)
- zfpm2a (zinc finger protein, FOG family member 2a)
- rab3gap2 (RAB3 GTPase activating protein subunit 2 (non-catalytic))
- eral1 (Era like 12S mitochondrial rRNA chaperone 1)
- clpp (caseinolytic mitochondrial matrix peptidase proteolytic subunit)
- rnf216 (ring finger protein 216)
- lhb (luteinizing hormone subunit beta)
- tacr3l (tachykinin receptor 3-like)
- nsmfb (NMDA receptor synaptonuclear signaling and neuronal migration factor b)
- nhlh2 (nescient helix loop helix 2)
- spry4 (sprouty homolog 4 (Drosophila))
- hars (histidyl-tRNA synthetase)
- hsd17b4 (hydroxysteroid 17-beta dehydrogenase 4)
- zfpm2b (zinc finger protein, FOG family member 2b)
- eif2s3 (eukaryotic translation initiation factor 2 subunit gamma)
- nr2f2 (nuclear receptor subfamily 2, group F, member 2)
- bmp15 (bone morphogenetic protein 15)
- fgf8b (fibroblast growth factor 8b)
- tbc1d20 (TBC1 domain family, member 20)
- gnrhr3 (gonadotropin releasing hormone receptor 3)
- igfbp3 (insulin like growth factor binding protein 3)
- stard8 (StAR related lipid transfer domain containing 8)
- psmc3ip (PSMC3 interacting protein)
- dhh (desert hedgehog signaling molecule)
- gnrhr1 (gonadotropin releasing hormone receptor 1)
- zswim7 (zinc finger, SWIM-type containing 7)
- alp3 (alkaline phosphatase 3)
- map3k1 (mitogen-activated protein kinase kinase kinase 1, E3 ubiquitin protein ligase)
- tacr3a (tachykinin receptor 3a)
- nr5a1b (nuclear receptor subfamily 5, group A, member 1b)
- zgc:101765 (zgc:101765)
- sema3ab (sema domain, immunoglobulin domain (Ig), short basic domain, secreted, (semaphorin) 3Ab)
- fshr (follicle stimulating hormone receptor)
- zgc:56622 (zgc:56622)
- nsmfa (NMDA receptor synaptonuclear signaling and neuronal migration factor a)
- alpi.2 (alkaline phosphatase, intestinal, tandem duplicate 2)
- vdrb (vitamin D receptor b)
- prokr1b (prokineticin receptor 1b)
- alk (ALK receptor tyrosine kinase)
- fshb (follicle stimulating hormone subunit beta)
- igf1 (insulin like growth factor 1)
- dhx37 (DEAH-box helicase 37)
- ercc6 (ERCC excision repair 6, chromatin remodeling factor)
- lars2 (leucyl-tRNA synthetase 2, mitochondrial)
- stard13a (StAR related lipid transfer domain containing 13a)
- dusp6 (dual specificity phosphatase 6)
- hrob (homologous recombination factor with OB-fold)
- il17rd (interleukin 17 receptor D)
- dap3 (death associated protein 3)
- flrt3 (fibronectin leucine rich transmembrane 3)
- tac3b (tachykinin precursor 3b)
- rab3gap1 (RAB3 GTPase activating protein subunit 1)
- cul4b (cullin 4B)
- wdr11 (WD repeat domain 11)
- dlc1 (DLC1 Rho GTPase activating protein)
- anos1b (anosmin 1b)
- sox9a (SRY-box transcription factor 9a)
- nr0b1 (nuclear receptor subfamily 0, group B, member 1)
- tspy (testis specific protein Y-linked)
- chd7 (chromodomain helicase DNA binding protein 7)
- fgf8a (fibroblast growth factor 8a)
- tac3a (tachykinin precursor 3a)
- vdra (vitamin D receptor a)
- sox32 (SRY-box transcription factor 32)
- mrps22 (mitochondrial ribosomal protein S22)
- sema3aa (sema domain, immunoglobulin domain (Ig), short basic domain, secreted, (semaphorin) 3Aa)
- tcf12 (transcription factor 12)
- ndnf (neuron-derived neurotrophic factor)
- gnrhr4 (gonadotropin releasing hormone receptor 4)
- polr3a (polymerase (RNA) III (DNA directed) polypeptide A)
- phf6 (PHD finger protein 6)
- fezf1 (FEZ family zinc finger 1)
- hs6st1b (heparan sulfate 6-O-sulfotransferase 1b)
- sox10 (SRY-box transcription factor 10)
- sox9b (SRY-box transcription factor 9b)
- mcm9 (minichromosome maintenance 9 homologous recombination repair factor)
- esr2b (estrogen receptor 2b)
- alpi.1 (alkaline phosphatase, intestinal, tandem duplicate 1)
- fgfr1b (fibroblast growth factor receptor 1b)
- fgfr1a (fibroblast growth factor receptor 1a)
- esr2a (estrogen receptor 2a)
- nup107 (nucleoporin 107)

Disease: hypogonadism
A gonadal disease that is characterized by diminished functional activity of the gonads.
Identifier: DOID:1924
Synonyms: hypergonadotropic hypogonadism
Parent terms: is a gonadal disease
Child terms with annotated genes: Borjeson-Forssman-Lehmann syndrome (1); Warburg micro syndrome (5); hypomyelinating leukodystrophy 7 (1); MEHMO syndrome (1); syndromic X-linked intellectual disability Cabezas type (1); X-linked intellectual disability-hypotonic facies syndrome-1 (1); hypogonadotropic hypogonadism (45); Boucher-Neuhauser syndrome (2); De Sanctis-Cacchione syndrome (1); Woodhouse-Sakati syndrome (1); gonadal dysgenesis (48); eunuchism (2); Martsolf Syndrome (1)
